Organism: Homo sapiens
Source: Enrichr library Rummagene signatures
Set type: gene sets mined from supplementary tables of open-access papers
Resource: https://rummagene.com/

Labelled down (255):
ACTL6A, ADRA1A, ADRA1D, AHR, AKT2, ANO6, API5, AREG, ARHGEF7, AURKB, AVPR2, BRD4, BTNL2, BUB1B, CALHM6, CASR, CCND1, CCNE1, CD177, CD27, CD7, CD70, CD96, CDC20, CDC23,
CDC27, CDC7, CDK1, CDK4, CDKN1A, CDKN2A, CEACAM1, CEACAM5, CEACAM6, CEACAM7, CEBPB, CEBPG, CELF1, CKAP2L, CKS1B, CNEP1R1, CNOT6, CNOT6L, CNOT7, CNTN1, COPS3, COPS5, COPS6, COPS7A, COPS7B,
CSF2, CSF3, CUX1, CX3CL1, CXCR6, CYCS, CYP1B1, CYP24A1, DACH2, DCAF1, DGKD, DICER1, DLX4, DMAP1, DMP1, DNM1L, DNMT1, DPP4, DTNA, DYRK1A, E2F1, E2F2, E2F3, E2F4, EDN3,
EEF1D, EIF6, ELF1, EP400, EPAS1, EPO, ESR2, EVL, FAM168A, FOXF1, FOXM1, FOXO1, FOXO3, FOXP3, FREM1, FREM2, FZR1, GABPB1, GAD2, GADD45G, GIMAP5, GON4L, GPBP1, GPI, HAVCR1,
HGF, HMGN5, HOXA11, HOXA3, HRH3, HSPB1, ID3, IFNGR2, IGF2, IKZF1, IL16, IL19, IL31, IL6, INSR, IRF4, ITGAE, ITGB7, JPH4, KCNQ2, KDM5B, KITLG, KY, LAYN, LBH,
LCK, LDLR, LIN9, MAP1S, MAP3K9, MAPK8IP1, MAPKAPK2, MCM2, MCM3, MFAP5, MINDY3, MITF, MLF1, MSRA, MUC5AC, MYBL2, MYCL, MYCLP1, MYOD1, N4BP2L2, NDN, NDP, NDUFA13, NFYB, NKAP,
NNMT, NPTX1, NR1H3, NR4A3, NRAS, NTRK2, NUDT6, PAIP2, PBX3, PCLAF, PDK1, PDLIM2, PGLYRP1, PGLYRP2, PGLYRP3, PGLYRP4, PIK3IP1, PIM1, PIP5K1C, PLCD4, PLD4, PLK2, PLP1, PNRC1, POLA2,
PPARA, PPP3CC, PSG1, PSG3, PSG4, PSG6, PSG7, PSG8, PSG9, PSMC5, PTGER2, PTPMT1, PTPN11, PTPN2, PTPRC, PTPRJ, PTTG1, PTTG2, PTTG3P, PVALB, RAB3B, RABL6, RARA, RASGRP2, RASSF7,
RB1, RBL1, RECK, RGS6, RHOH, RNF19B, ROR2, RPS15, RUNX1, RUVBL2, SALL3, SH2D1B, SIX2, SKAP1, SLAMF1, SLC6A1, SLC7A8, SLPI, SMARCB1, SMOC2, SNX6, SPHK2, SRRT, SSTR2, SYK,
TACR2, TAL1, TASP1, TBX2, TCF3, TFRC, TLX1, TOB1, TOX, TP53, TRAF2, TREM2, TRIM28, UQCRFS1, UQCRFS1P1, URI1, USP15, USP2, VASH2, VDR, YAP1, YY1, YY1AP1, ZBTB17, ZCCHC7,
ZFPM1, ZG16, ZRANB1, ZYG11A, ZYG11B

Gene set: PMC9730246-Table 7.xlsx-LD Val down-Upstream Regulator
Study: PMC9730246
